GO term: fast, calcium ion-dependent exocytosis of neurotransmitter
Species: Mus musculus
Database: Gene Ontology annotations
Description: The fast, initial phase of calcium ion-induced neurotransmitter release, via exocytosis, into the synaptic cleft. This depends on low affinity calcium sensors and typically begins a fraction of a millisecond after Ca2+ influx, and decays rapidly (1-10ms) with a decay constant of around 5-10ms. The underlying molecular mechanisms of this process are distinct from those of the later, slow phase of release.
Identifier: GO:0098746
Synonyms: synchronous, calcium ion-dependent exocytosis of neurotransmitter
Parent terms: is a calcium ion-regulated exocytosis of neurotransmitter
Aspect: biological process
Evidence codes: IDA direct assay; IMP mutant phenotype

Genes annotated directly (1):
- Syt1 (synaptotagmin I): involved in, IDA (occurs in hippocampal neuron) PMID:12526776; IMP (occurs in hippocampal pyramidal neuron) PMID:7954835; IMP (occurs in hippocampal neuron) PMID:9194562
